# B cells, Gut

Organism: Homo sapiens
Source: singleCellBase
Tissue: Gut

Markers, PMID 32060101 (3):
CD19, CD79, MS4A1

Markers, PMID 32060101 (1):
MS4A1

Papers: Single-Cell Genomic Characterization Reveals the Cellular Reprogramming of the Gastric Tumor Microenvironment
